# molecular_function (part 4 of 4)

Organism: Arabidopsis thaliana
Source: Gene Ontology annotations
Aspect: molecular function
Further genes annotated only to more specific terms: 16552
Evidence codes: ND no data

A molecular process that can be carried out by the action of a single macromolecular machine, usually via direct physical interactions with other molecular entities. Function in this sense denotes an action, or activity, that a gene product (or a complex) performs.

Genes annotated directly: enables, ND, continued:
AT5G12470, AT5G12920, AT5G12930, AT5G12940, AT5G12970, AT5G13090, AT5G13100, AT5G13140, AT5G13181, AT5G13200, AT5G13210, AT5G13225, AT5G13250, AT5G13260, AT5G13295, AT5G13310, AT5G13340, AT5G13470, AT5G13560, AT5G13565, AT5G13600, AT5G13610, AT5G13620, AT5G13720, AT5G13810,
AT5G13825, AT5G13880, AT5G13890, AT5G13900, AT5G13940, AT5G13950, AT5G13970, AT5G14020, AT5G14030, AT5G14050, AT5G14090, AT5G14105, AT5G14110, AT5G14120, AT5G14140, AT5G14150, AT5G14160, AT5G14230, AT5G14240, AT5G14275, AT5G14280, AT5G14285, AT5G14330, AT5G14360, AT5G14370,
AT5G14410, AT5G14440, AT5G14510, AT5G14515, AT5G14560, AT5G14602, AT5G14690, AT5G14710, AT5G14890, AT5G14895, AT5G14990, AT5G14995, AT5G15000, AT5G15008, AT5G15010, AT5G15190, AT5G15260, AT5G15265, AT5G15320, AT5G15360, AT5G15420, AT5G15500, AT5G15533, AT5G15537, AT5G15560,
AT5G15581, AT5G15610, AT5G15640, AT5G15660, AT5G15670, AT5G15680, AT5G15685, AT5G15725, AT5G15745, AT5G15780, AT5G15843, AT5G15845, AT5G15853, AT5G15880, AT5G15940, AT5G16030, AT5G16040, AT5G16060, AT5G16090, AT5G16110, AT5G16160, AT5G16200, AT5G16250, AT5G16330, AT5G16340,
AT5G16360, AT5G16380, AT5G16430, AT5G16453, AT5G16460, AT5G16486, AT5G16520, AT5G16610, AT5G16640, AT5G16650, AT5G16660, AT5G16730, AT5G16890, AT5G16920, AT5G16950, AT5G17090, AT5G17100, AT5G17110, AT5G17120, AT5G17130, AT5G17150, AT5G17160, AT5G17165, AT5G17167, AT5G17180,
AT5G17190, AT5G17210, AT5G17270, AT5G17280, AT5G17305, AT5G17340, AT5G17345, AT5G17350, AT5G17360, AT5G17370, AT5G17390, AT5G17460, AT5G17522, AT5G17580, AT5G17590, AT5G17600, AT5G17610, AT5G17650, AT5G17730, AT5G17740, AT5G17750, AT5G17760, AT5G17840, AT5G17847, AT5G17900,
AT5G17910, AT5G17950, AT5G17960, AT5G17980, AT5G18030, AT5G18040, AT5G18065, AT5G18090, AT5G18150, AT5G18160, AT5G18250, AT5G18310, AT5G18390, AT5G18403, AT5G18404, AT5G18407, AT5G18420, AT5G18460, AT5G18470, AT5G18490, AT5G18510, AT5G18540, AT5G18590, AT5G18630, AT5G18636,
AT5G18640, AT5G18661, AT5G18705, AT5G18710, AT5G18720, AT5G18730, AT5G18735, AT5G18740, AT5G18748, AT5G18750, AT5G18770, AT5G18780, AT5G18800, AT5G18850, AT5G18880, AT5G18920, AT5G18933, AT5G18937, AT5G18950, AT5G18970, AT5G18980, AT5G19025, AT5G19060, AT5G19070, AT5G19090,
AT5G19130, AT5G19151, AT5G19170, AT5G19172, AT5G19175, AT5G19190, AT5G19221, AT5G19230, AT5G19240, AT5G19250, AT5G19300, AT5G19315, AT5G19420, AT5G19430, AT5G19473, AT5G19500, AT5G19540, AT5G19570, AT5G19580, AT5G19590, AT5G19595, AT5G19633, AT5G19670, AT5G19675, AT5G19750,
AT5G19800, AT5G19810, AT5G19860, AT5G19870, AT5G19875, AT5G19900, AT5G19920, AT5G19930, AT5G20030, AT5G20045, AT5G20100, AT5G20120, AT5G20130, AT5G20165, AT5G20190, AT5G20260, AT5G20310, AT5G20400, AT5G20447, AT5G20450, AT5G20460, AT5G20550, AT5G20580, AT5G20600, AT5G20610,
AT5G20640, AT5G20670, AT5G20700, AT5G20790, AT5G20820, AT5G20970, AT5G20995, AT5G21020, AT5G21050, AT5G21070, AT5G21080, AT5G21125, AT5G21130, AT5G21280, AT5G21900, AT5G21910, AT5G21950, AT5G22040, AT5G22080, AT5G22145, AT5G22150, AT5G22160, AT5G22170, AT5G22180, AT5G22190,
AT5G22200, AT5G22210, AT5G22280, AT5G22320, AT5G22340, AT5G22355, AT5G22390, AT5G22400, AT5G22430, AT5G22450, AT5G22460, AT5G22505, AT5G22520, AT5G22530, AT5G22540, AT5G22545, AT5G22550, AT5G22555, AT5G22560, AT5G22580, AT5G22590, AT5G22600, AT5G22608, AT5G22610, AT5G22660,
AT5G22670, AT5G22680, AT5G22700, AT5G22720, AT5G22730, AT5G22765, AT5G22785, AT5G22788, AT5G22791, AT5G22794, AT5G22796, AT5G22799, AT5G22820, AT5G22870, AT5G22875, AT5G22930, AT5G22970, AT5G23035, AT5G23100, AT5G23110, AT5G23160, AT5G23180, AT5G23200, AT5G23212, AT5G23240,
AT5G23340, AT5G23350, AT5G23360, AT5G23370, AT5G23380, AT5G23390, AT5G23400, AT5G23411, AT5G23460, AT5G23490, AT5G23510, AT5G23520, AT5G23550, AT5G23575, AT5G23610, AT5G23690, AT5G23700, AT5G23850, AT5G23890, AT5G23903, AT5G23908, AT5G23920, AT5G23950, AT5G23970, AT5G24000,
AT5G24040, AT5G24130, AT5G24165, AT5G24170, AT5G24180, AT5G24190, AT5G24200, AT5G24205, AT5G24215, AT5G24220, AT5G24230, AT5G24275, AT5G24313, AT5G24316, AT5G24320, AT5G24355, AT5G24460, AT5G24480, AT5G24500, AT5G24570, AT5G24600, AT5G24610, AT5G24620, AT5G24640, AT5G24690,
AT5G24710, AT5G24740, AT5G24790, AT5G24810, AT5G24830, AT5G24879, AT5G24880, AT5G24890, AT5G24980, AT5G24990, AT5G25000, AT5G25010, AT5G25020, AT5G25070, AT5G25100, AT5G25195, AT5G25200, AT5G25210, AT5G25240, AT5G25290, AT5G25300, AT5G25310, AT5G25320, AT5G25340, AT5G25360,
AT5G25410, AT5G25415, AT5G25425, AT5G25450, AT5G25470, AT5G25475, AT5G25500, AT5G25520, AT5G25570, AT5G25580, AT5G25590, AT5G25600, AT5G25630, AT5G25750, AT5G25754, AT5G25755, AT5G25756, AT5G25757, AT5G25770, AT5G25820, AT5G25840, AT5G25850, AT5G25860, AT5G25870, AT5G25920,
AT5G25940, AT5G25950, AT5G25960, AT5G25995, AT5G26050, AT5G26060, AT5G26070, AT5G26080, AT5G26090, AT5G26100, AT5G26130, AT5G26146, AT5G26160, AT5G26200, AT5G26260, AT5G26262, AT5G26270, AT5G26280, AT5G26290, AT5G26300, AT5G26320, AT5G26620, AT5G26622, AT5G26673, AT5G26690,
AT5G26692, AT5G26717, AT5G26720, AT5G26730, AT5G26731, AT5G26790, AT5G26800, AT5G26805, AT5G26840, AT5G26850, AT5G26890, AT5G26955, AT5G26960, AT5G26970, AT5G26990, AT5G27010, AT5G27020, AT5G27065, AT5G27170, AT5G27220, AT5G27230, AT5G27238, AT5G27240, AT5G27247, AT5G27260,
AT5G27310, AT5G27340, AT5G27370, AT5G27395, AT5G27430, AT5G27440, AT5G27460, AT5G27493, AT5G27495, AT5G27606, AT5G27710, AT5G27730, AT5G27750, AT5G27760, AT5G27800, AT5G27889, AT5G27890, AT5G27893, AT5G27970, AT5G27980, AT5G27990, AT5G28000, AT5G28010, AT5G28090, AT5G28150,
AT5G28160, AT5G28180, AT5G28190, AT5G28288, AT5G28295, AT5G28320, AT5G28345, AT5G28350, AT5G28390, AT5G28400, AT5G28410, AT5G28420, AT5G28442, AT5G28450, AT5G28462, AT5G28463, AT5G28491, AT5G28500, AT5G28520, AT5G28560, AT5G28590, AT5G28610, AT5G28615, AT5G28620, AT5G28630,
AT5G28660, AT5G28690, AT5G28720, AT5G28730, AT5G28740, AT5G28810, AT5G28820, AT5G28823, AT5G28830, AT5G28885, AT5G28919, AT5G28920, AT5G28950, AT5G29050, AT5G29054, AT5G29070, AT5G29210, AT5G29613, AT5G29624, AT5G30341, AT5G30360, AT5G30490, AT5G30495, AT5G30520, AT5G32460,
AT5G32590, AT5G32619, AT5G33355, AT5G33390, AT5G33393, AT5G33439, AT5G33806, AT5G33898, AT5G34581, AT5G34828, AT5G34829, AT5G34830, AT5G34869, AT5G34881, AT5G34882, AT5G34883, AT5G34885, AT5G34887, AT5G34905, AT5G34908, AT5G35050, AT5G35067, AT5G35069, AT5G35090, AT5G35160,
AT5G35195, AT5G35230, AT5G35300, AT5G35320, AT5G35375, AT5G35405, AT5G35430, AT5G35460, AT5G35475, AT5G35480, AT5G35510, AT5G35525, AT5G35540, AT5G35560, AT5G35603, AT5G35604, AT5G35660, AT5G35688, AT5G35690, AT5G35695, AT5G35698, AT5G35732, AT5G35737, AT5G35740, AT5G35753,
AT5G35760, AT5G35810, AT5G35830, AT5G35870, AT5G35890, AT5G35913, AT5G35926, AT5G35927, AT5G35930, AT5G35940, AT5G35945, AT5G35950, AT5G35960, AT5G35995, AT5G36002, AT5G36080, AT5G36190, AT5G36200, AT5G36225, AT5G36228, AT5G36230, AT5G36280, AT5G36310, AT5G36320, AT5G36330,
AT5G36340, AT5G36350, AT5G36360, AT5G36370, AT5G36380, AT5G36390, AT5G36400, AT5G36410, AT5G36420, AT5G36430, AT5G36440, AT5G36450, AT5G36460, AT5G36470, AT5G36480, AT5G36490, AT5G36500, AT5G36520, AT5G36540, AT5G36550, AT5G36657, AT5G36658, AT5G36659, AT5G36661, AT5G36662,
AT5G36680, AT5G36690, AT5G36710, AT5G36720, AT5G36722, AT5G36730, AT5G36738, AT5G36739, AT5G36770, AT5G36780, AT5G36800, AT5G36805, AT5G36810, AT5G36820, AT5G36900, AT5G36907, AT5G36960, AT5G36980, AT5G37000, AT5G37010, AT5G37040, AT5G37050, AT5G37070, AT5G37130, AT5G37210,
AT5G37240, AT5G37247, AT5G37290, AT5G37310, AT5G37320, AT5G37360, AT5G37400, AT5G37410, AT5G37430, AT5G37440, AT5G37460, AT5G37470, AT5G37473, AT5G37474, AT5G37475, AT5G37480, AT5G37520, AT5G37540, AT5G37550, AT5G37590, AT5G37620, AT5G37650, AT5G37715, AT5G37730, AT5G37750,
AT5G37760, AT5G37793, AT5G37840, AT5G37920, AT5G38060, AT5G38080, AT5G38090, AT5G38160, AT5G38170, AT5G38180, AT5G38190, AT5G38195, AT5G38197, AT5G38270, AT5G38300, AT5G38310, AT5G38320, AT5G38344, AT5G38378, AT5G38380, AT5G38386, AT5G38390, AT5G38391, AT5G38392, AT5G38396,
AT5G38397, AT5G38400, AT5G38440, AT5G38490, AT5G38500, AT5G38540, AT5G38550, AT5G38565, AT5G38570, AT5G38580, AT5G38590, AT5G38650, AT5G38670, AT5G38680, AT5G38700, AT5G38720, AT5G38743, AT5G38750, AT5G38760, AT5G38790, AT5G38810, AT5G38865, AT5G38950, AT5G38980, AT5G39010,
AT5G39020, AT5G39024, AT5G39080, AT5G39090, AT5G39140, AT5G39170, AT5G39200, AT5G39230, AT5G39240, AT5G39330, AT5G39365, AT5G39370, AT5G39410, AT5G39430, AT5G39450, AT5G39460, AT5G39470, AT5G39471, AT5G39480, AT5G39490, AT5G39493, AT5G39530, AT5G39540, AT5G39560, AT5G39590,
AT5G39600, AT5G39640, AT5G39645, AT5G39715, AT5G39730, AT5G39775, AT5G39785, AT5G39865, AT5G39870, AT5G39880, AT5G39920, AT5G39940, AT5G39960, AT5G39970, AT5G40000, AT5G40020, AT5G40040, AT5G40050, AT5G40070, AT5G40153, AT5G40155, AT5G40300, AT5G40320, AT5G40348, AT5G40382,
AT5G40400, AT5G40450, AT5G40470, AT5G40500, AT5G40510, AT5G40520, AT5G40570, AT5G40590, AT5G40595, AT5G40620, AT5G40630, AT5G40640, AT5G40645, AT5G40660, AT5G40680, AT5G40690, AT5G40700, AT5G40710, AT5G40750, AT5G40790, AT5G40800, AT5G40855, AT5G40860, AT5G40900, AT5G40960,
AT5G40970, AT5G40980, AT5G40981, AT5G41020, AT5G41025, AT5G41050, AT5G41071, AT5G41100, AT5G41109, AT5G41110, AT5G41120, AT5G41140, AT5G41170, AT5G41250, AT5G41270, AT5G41280, AT5G41290, AT5G41300, AT5G41320, AT5G41330, AT5G41390, AT5G41401, AT5G41420, AT5G41430, AT5G41450,
AT5G41470, AT5G41490, AT5G41500, AT5G41510, AT5G41530, AT5G41590, AT5G41620, AT5G41630, AT5G41640, AT5G41660, AT5G41685, AT5G41720, AT5G41761, AT5G41763, AT5G41765, AT5G41770, AT5G41780, AT5G41810, AT5G41830, AT5G41840, AT5G41850, AT5G41860, AT5G41908, AT5G41960, AT5G41970,
AT5G41980, AT5G42010, AT5G42053, AT5G42070, AT5G42090, AT5G42110, AT5G42146, AT5G42223, AT5G42232, AT5G42235, AT5G42280, AT5G42290, AT5G42325, AT5G42330, AT5G42350, AT5G42360, AT5G42370, AT5G42410, AT5G42430, AT5G42460, AT5G42470, AT5G42500, AT5G42504, AT5G42510, AT5G42530,
AT5G42560, AT5G42567, AT5G42570, AT5G42635, AT5G42655, AT5G42670, AT5G42680, AT5G42690, AT5G42700, AT5G42765, AT5G42785, AT5G42825, AT5G42840, AT5G42860, AT5G42880, AT5G42895, AT5G42955, AT5G42957, AT5G43000, AT5G43030, AT5G43040, AT5G43064, AT5G43066, AT5G43068, AT5G43100,
AT5G43120, AT5G43140, AT5G43150, AT5G43155, AT5G43180, AT5G43185, AT5G43211, AT5G43230, AT5G43240, AT5G43260, AT5G43310, AT5G43390, AT5G43400, AT5G43401, AT5G43420, AT5G43460, AT5G43480, AT5G43490, AT5G43520, AT5G43550, AT5G43680, AT5G43695, AT5G43720, AT5G43745, AT5G43770,
AT5G43910, AT5G43930, AT5G43950, AT5G44005, AT5G44010, AT5G44040, AT5G44060, AT5G44063, AT5G44065, AT5G44220, AT5G44250, AT5G44300, AT5G44306, AT5G44310, AT5G44330, AT5G44345, AT5G44350, AT5G44490, AT5G44495, AT5G44500, AT5G44540, AT5G44562, AT5G44563, AT5G44566, AT5G44660,
AT5G44690, AT5G44710, AT5G44730, AT5G44760, AT5G44770, AT5G44820, AT5G44850, AT5G44860, AT5G44900, AT5G44910, AT5G44940, AT5G44950, AT5G44960, AT5G44970, AT5G44973, AT5G44980, AT5G45000, AT5G45030, AT5G45095, AT5G45115, AT5G45220, AT5G45275, AT5G45310, AT5G45320, AT5G45350,
AT5G45455, AT5G45460, AT5G45469, AT5G45470, AT5G45480, AT5G45500, AT5G45510, AT5G45520, AT5G45530, AT5G45540, AT5G45573, AT5G45630, AT5G45640, AT5G45660, AT5G45690, AT5G45730, AT5G45740, AT5G45760, AT5G45850, AT5G45880, AT5G45990, AT5G46000, AT5G46020, AT5G46060, AT5G46085,
AT5G46090, AT5G46115, AT5G46130, AT5G46140, AT5G46150, AT5G46170, AT5G46200, AT5G46230, AT5G46295, AT5G46297, AT5G46300, AT5G46310, AT5G46320, AT5G46380, AT5G46395, AT5G46440, AT5G46500, AT5G46530, AT5G46550, AT5G46600, AT5G46610, AT5G46620, AT5G46650, AT5G46660, AT5G46670,
AT5G46710, AT5G46730, AT5G46770, AT5G46780, AT5G46810, AT5G46820, AT5G46825, AT5G46850, AT5G46871, AT5G46873, AT5G46874, AT5G46877, AT5G46890, AT5G46900, AT5G46915, AT5G46920, AT5G47020, AT5G47090, AT5G47170, AT5G47229, AT5G47300, AT5G47360, AT5G47380, AT5G47400, AT5G47455,
AT5G47490, AT5G47530, AT5G47550, AT5G47570, AT5G47590, AT5G47600, AT5G47635, AT5G47730, AT5G47740, AT5G47800, AT5G47860, AT5G47890, AT5G47900, AT5G47920, AT5G47940, AT5G47950, AT5G47980, AT5G48020, AT5G48050, AT5G48060, AT5G48130, AT5G48175, AT5G48190, AT5G48200, AT5G48205,
AT5G48210, AT5G48240, AT5G48270, AT5G48280, AT5G48310, AT5G48320, AT5G48340, AT5G48420, AT5G48480, AT5G48500, AT5G48510, AT5G48515, AT5G48530, AT5G48540, AT5G48550, AT5G48575, AT5G48595, AT5G48605, AT5G48610, AT5G48657, AT5G48660, AT5G48680, AT5G48690, AT5G48750, AT5G48775,
AT5G48790, AT5G48800, AT5G48830, AT5G48860, AT5G48980, AT5G49015, AT5G49040, AT5G49050, AT5G49100, AT5G49120, AT5G49170, AT5G49200, AT5G49220, AT5G49250, AT5G49260, AT5G49280, AT5G49320, AT5G49350, AT5G49400, AT5G49410, AT5G49430, AT5G49440, AT5G49525, AT5G49530, AT5G49540,
AT5G49580, AT5G49590, AT5G49600, AT5G49640, AT5G49645, AT5G49665, AT5G49680, AT5G49710, AT5G49750, AT5G49850, AT5G49860, AT5G49870, AT5G49920, AT5G49960, AT5G50090, AT5G50115, AT5G50120, AT5G50130, AT5G50140, AT5G50150, AT5G50170, AT5G50175, AT5G50220, AT5G50270, AT5G50310,
AT5G50335, AT5G50345, AT5G50350, AT5G50360, AT5G50361, AT5G50365, AT5G50410, AT5G50423, AT5G50443, AT5G50450, AT5G50500, AT5G50510, AT5G50520, AT5G50530, AT5G50540, AT5G50560, AT5G50562, AT5G50565, AT5G50610, AT5G50620, AT5G50630, AT5G50640, AT5G50660, AT5G50665, AT5G50710,
AT5G50760, AT5G50830, AT5G50890, AT5G50900, AT5G50910, AT5G50970, AT5G51000, AT5G51090, AT5G51105, AT5G51150, AT5G51160, AT5G51180, AT5G51195, AT5G51220, AT5G51250, AT5G51360, AT5G51370, AT5G51380, AT5G51390, AT5G51400, AT5G51510, AT5G51570, AT5G51580, AT5G51585, AT5G51620,
AT5G51650, AT5G51670, AT5G51680, AT5G51770, AT5G51800, AT5G51840, AT5G51845, AT5G51915, AT5G51920, AT5G51960, AT5G52030, AT5G52045, AT5G52070, AT5G52080, AT5G52130, AT5G52160, AT5G52180, AT5G52280, AT5G52330, AT5G52390, AT5G52410, AT5G52420, AT5G52430, AT5G52500, AT5G52530,
AT5G52540, AT5G52547, AT5G52605, AT5G52610, AT5G52620, AT5G52655, AT5G52670, AT5G52680, AT5G52700, AT5G52710, AT5G52730, AT5G52740, AT5G52750, AT5G52760, AT5G52770, AT5G52780, AT5G52840, AT5G52890, AT5G52930, AT5G52940, AT5G52965, AT5G52970, AT5G52975, AT5G52980, AT5G52990,
AT5G53020, AT5G53030, AT5G53048, AT5G53090, AT5G53100, AT5G53150, AT5G53220, AT5G53230, AT5G53240, AT5G53260, AT5G53270, AT5G53410, AT5G53420, AT5G53440, AT5G53486, AT5G53500, AT5G53590, AT5G53592, AT5G53600, AT5G53610, AT5G53620, AT5G53635, AT5G53637, AT5G53640, AT5G53650,
AT5G53670, AT5G53710, AT5G53730, AT5G53740, AT5G53742, AT5G53750, AT5G53780, AT5G53790, AT5G53820, AT5G53830, AT5G53840, AT5G53880, AT5G53895, AT5G53900, AT5G53905, AT5G53930, AT5G53940, AT5G54000, AT5G54020, AT5G54030, AT5G54035, AT5G54040, AT5G54043, AT5G54050, AT5G54062,
AT5G54067, AT5G54095, AT5G54100, AT5G54145, AT5G54148, AT5G54150, AT5G54165, AT5G54200, AT5G54215, AT5G54220, AT5G54240, AT5G54300, AT5G54320, AT5G54330, AT5G54350, AT5G54370, AT5G54410, AT5G54420, AT5G54450, AT5G54460, AT5G54480, AT5G54520, AT5G54530, AT5G54540, AT5G54550,
AT5G54560, AT5G54585, AT5G54620, AT5G54660, AT5G54700, AT5G54710, AT5G54720, AT5G54750, AT5G54790, AT5G54820, AT5G54830, AT5G54850, AT5G54855, AT5G54870, AT5G54890, AT5G54950, AT5G54970, AT5G54980, AT5G55010, AT5G55110, AT5G55125, AT5G55131, AT5G55132, AT5G55135, AT5G55150,
AT5G55210, AT5G55270, AT5G55430, AT5G55440, AT5G55507, AT5G55508, AT5G55520, AT5G55530, AT5G55565, AT5G55570, AT5G55610, AT5G55620, AT5G55640, AT5G55650, AT5G55680, AT5G55750, AT5G55770, AT5G55780, AT5G55790, AT5G55800, AT5G55860, AT5G55870, AT5G55880, AT5G55890, AT5G55893,
AT5G55900, AT5G55960, AT5G55970, AT5G55980, AT5G56020, AT5G56050, AT5G56070, AT5G56100, AT5G56120, AT5G56190, AT5G56240, AT5G56325, AT5G56368, AT5G56369, AT5G56370, AT5G56380, AT5G56390, AT5G56400, AT5G56410, AT5G56420, AT5G56430, AT5G56440, AT5G56452, AT5G56520, AT5G56530,
AT5G56555, AT5G56560, AT5G56570, AT5G56690, AT5G56700, AT5G56800, AT5G56810, AT5G56820, AT5G56850, AT5G56880, AT5G56910, AT5G56920, AT5G56980, AT5G56985, AT5G56990, AT5G57000, AT5G57010, AT5G57040, AT5G57060, AT5G57070, AT5G57080, AT5G57120, AT5G57123, AT5G57130, AT5G57230,
AT5G57250, AT5G57340, AT5G57345, AT5G57370, AT5G57400, AT5G57410, AT5G57480, AT5G57510, AT5G57535, AT5G57567, AT5G57569, AT5G57570, AT5G57625, AT5G57640, AT5G57650, AT5G57700, AT5G57720, AT5G57750, AT5G57760, AT5G57770, AT5G57785, AT5G57790, AT5G57820, AT5G57830, AT5G57887,
AT5G57910, AT5G58000, AT5G58005, AT5G58020, AT5G58030, AT5G58100, AT5G58210, AT5G58280, AT5G58340, AT5G58375, AT5G58412, AT5G58570, AT5G58680, AT5G58720, AT5G58790, AT5G58880, AT5G58930, AT5G59050, AT5G59060, AT5G59080, AT5G59105, AT5G59110, AT5G59170, AT5G59210, AT5G59305,
AT5G59350, AT5G59360, AT5G59410, AT5G59460, AT5G59470, AT5G59490, AT5G59500, AT5G59540, AT5G59613, AT5G59616, AT5G59662, AT5G59690, AT5G59760, AT5G59845, AT5G59850, AT5G59895, AT5G59900, AT5G59930, AT5G59940, AT5G59960, AT5G59970, AT5G59990, AT5G60000, AT5G60022, AT5G60030,
AT5G60050, AT5G60060, AT5G60070, AT5G60130, AT5G60215, AT5G60240, AT5G60260, AT5G60265, AT5G60290, AT5G60350, AT5G60380, AT5G60400, AT5G60520, AT5G60530, AT5G60553, AT5G60560, AT5G60570, AT5G60610, AT5G60615, AT5G60630, AT5G60650, AT5G60680, AT5G60700, AT5G60710, AT5G60720,
AT5G60760, AT5G60805, AT5G60840, AT5G60940, AT5G60945, AT5G60964, AT5G61040, AT5G61050, AT5G61220, AT5G61240, AT5G61280, AT5G61300, AT5G61310, AT5G61330, AT5G61340, AT5G61360, AT5G61412, AT5G61450, AT5G61490, AT5G61495, AT5G61530, AT5G61605, AT5G61610, AT5G61630, AT5G61660,
AT5G61710, AT5G61720, AT5G61865, AT5G61880, AT5G61920, AT5G61997, AT5G62060, AT5G62065, AT5G62080, AT5G62140, AT5G62150, AT5G62210, AT5G62290, AT5G62330, AT5G62400, AT5G62440, AT5G62510, AT5G62550, AT5G62573, AT5G62623, AT5G62627, AT5G62650, AT5G62660, AT5G62750, AT5G62760,
AT5G62770, AT5G62780, AT5G62820, AT5G62830, AT5G62840, AT5G62860, AT5G62865, AT5G62900, AT5G62960, AT5G62970, AT5G62998, AT5G63000, AT5G63040, AT5G63063, AT5G63085, AT5G63087, AT5G63130, AT5G63135, AT5G63150, AT5G63195, AT5G63200, AT5G63225, AT5G63230, AT5G63240, AT5G63250,
AT5G63270, AT5G63375, AT5G63480, AT5G63490, AT5G63500, AT5G63625, AT5G63820, AT5G63830, AT5G63905, AT5G64010, AT5G64090, AT5G64160, AT5G64190, AT5G64230, AT5G64320, AT5G64395, AT5G64400, AT5G64401, AT5G64430, AT5G64480, AT5G64540, AT5G64550, AT5G64590, AT5G64680, AT5G64687,
AT5G64690, AT5G64780, AT5G64816, AT5G64820, AT5G64830, AT5G64850, AT5G64870, AT5G64880, AT5G64910, AT5G64970, AT5G65030, AT5G65120, AT5G65170, AT5G65207, AT5G65225, AT5G65290, AT5G65340, AT5G65360, AT5G65440, AT5G65495, AT5G65520, AT5G65580, AT5G65609, AT5G65610, AT5G65613,
AT5G65650, AT5G65660, AT5G65840, AT5G65850, AT5G65880, AT5G65910, AT5G65925, AT5G65950, AT5G65980, AT5G66000, AT5G66010, AT5G66052, AT5G66053, AT5G66090, AT5G66250, AT5G66260, AT5G66270, AT5G66290, AT5G66335, AT5G66340, AT5G66370, AT5G66440, AT5G66480, AT5G66490, AT5G66558,
AT5G66560, AT5G66580, AT5G66590, AT5G66595, AT5G66600, AT5G66607, AT5G66631, AT5G66658, AT5G66660, AT5G66670, AT5G66675, AT5G66740, AT5G66780, AT5G66800, AT5G66820, AT5G66830, AT5G66840, AT5G66950, AT5G66960, AT5G66985, AT5G67020, AT5G67040, AT5G67245, AT5G67265, AT5G67350,
AT5G67390, AT5G67411, AT5G67490, AT5G67550, AT5G67620, AT5G67640, ATA20, ATBRXL2, ATC, ATDAD1, ATDUF1, ATECP31, ATG12A, ATG18G, ATG18H, ATGP4, ATJ6, ATL1F, ATL3, ATL43, AtLEA4-1, ATLP-1, AtMg00010, AtMg00030, AtMg00050,
AtMg00120, AtMg00130, AtMg00140, AtMg00150, AtMg00260, AtMg00400, AtMg00450, AtMg00470, AtMg00490, AtMg00550, AtMg00600, AtMg00630, AtMg00660, AtMg00670, AtMg00680, AtMg00690, AtMg00710, AtMg00720, AtMg00840, AtMg00850, AtMg00860, AtMg00870, AtMg00880, AtMg00890, AtMg00910,
AtMg00920, AtMg00970, AtMg01000, AtMg01010, AtMg01020, AtMg01040, AtMg01060, AtMg01090, AtMg01100, AtMg01110, AtMg01130, AtMg01180, AtMg01200, AtMg01210, AtMg01220, AtMg01240, AtMg01260, AtMg01330, AtMg01350, AtMg01370, AtMg01400, AtMg01410, ATOBGM, ATOZI1, ATP6-1,
atpH, ATRER1A, ATRER1C1, ATS3, AtS40-3, AtSPO22, ATSRL1, ATSYTF, ATVPS33, AUG1, AUG3, BAP2, BCP1, BFT, BIA1, BIR6, BLT, BNS, BPS1, BPS2, BPS3, BRD4, BRX-LIKE3, BRXL1, BRXL4,
BSK10, BSK9, BTI3, BUG22, CAD1, Cand1, Cand3, Cand6, Cand7, CaS, CASP, CBSX4, CBSX5, CBSX6, CCB1, CCB3, CCB4, CcdA, CCL, CCMFN2, CCP3, CDI, CEG, CF9, CGLD27,
chx28, CHX3, CHX6B, CIB22, CID13, CID9, CIL, CIP4.1, CLE16, CLE17, CLE21, CLE27, CLE6, CLE7, CLL1, CLT1, CLT2, CLT3, CLUB, CNX7, COB, COBL1, COBL10, COBL2, COBL5,
COBL6, COBL7, COBL8, COR314-TM2, COR413-PM1, COR413-PM2, COR413IM1, COR47, COV1, COX19-1, COX19-2, COX3, CP1, CRL, CRP4, CRR3, CRR6, CRR7, CRRSP8, CW14, CW7, CWLP, CYP71B8, CYS2, DABB1,
DAC, DAD2, DAU1, DD11, DD18, DEG16, DEG6, DGL1, DGR1, DGR2, DGS1, DI21, DIP2, DJ1C, DMP1, DMP2, DMP7, DOT2, DOT3, DSI-1VOC, DTA2, DTA4, DUF 10, DUF2, DUF4,
DUF8, DUF9, DVL21, DYL1, E12A11, EARLI1, EC1.1, EC1.2, EC1.3, EC1.4, EC1.5, ECP63, ECS1, EDA1, EDA11, EDA12, EDA18, EDA21, EDA35, EDA4, EDA40, EDA41, EDA5, EDA6, EDA7,
EDA8, EDL1, EDL3, EGY2, ELF5, ELIP1, ELIP2, ELP, ELP2, emb1273, EMB1303, emb1345, emb1381, emb1417, EMB1674, emb1703, EMB1789, EMB1793, EMB1895, EMB1923, EMB2001, emb2004, EMB2107, emb2170, emb2204,
EMB2217, EMB2656, emb2731, emb2735, emb2737, emb2739, EMB2743, EMB2752, EMB2753, EMB2757, EMB2759, EMB2762, EMB2786, EMB2788, EMB2813, EMB3120, EMB3135, EMB975, EML4, EMP1, ENA, ENP, EP1, EPF1, ER,
ERD7, ESB1, ESP1, ESP4, EXL2, EXL3, EXL4, EXL5, EXL6, EXL7, EXLA1, EXLA2, EXLA3, EXLB1, EXO, EXP26, EXP3, EXPA1, EXPA11, EXPA12, EXPA13, EXPA14, EXPA15, EXPA16, EXPA17,
EXPA18, EXPA2, EXPA20, EXPA21, EXPA22, EXPA23, EXPA24, EXPA25, EXPA4, EXPA5, EXPA6, EXPA7, EXPA8, EXPA9, EXPB1, EXPB2, EXPB3, EXPB4, EXPB5, EXPB6, F8H, FAC19, FAF1, FAF2, FAF3,
FAF4, FBD1, FBS2, FBS3, FBX2, FDM2, FDM3, FDM4, FDM5, FES1, FEY, FIB4, FIP1, FLA1, FLA10, FLA11, FLA12, FLA13, FLA14, FLA15, FLA16, FLA17, FLA18, FLA2, FLA20,
FLA21, FLA3, FLA5, FLA6, FLA7, FLA8, FLA9, FLOT1, FLP1, FOA1, FRL2, FRS1, FTRA1, FTRA2, FYD, G18F, GASA1, GASA2, GASA3, GASA4, GASA5, GASA6, GC1, GC2, GC6,
GCD1, GCL1, GCL2, GDU2, GDU4, GDU5, GDU6, GDU7, GEA6, GEM, GEX3, GLYI4, GLYI7, GLYI8, GMI1, GRI, GRP23, GRP9, GRV2, GT13, GTC2, GTE8, HAP2, HAP6, HAP8,
HCC2, HCF136, HCF153, HCF208, HCF243, HDK, HEB1, HIPL2, HIPP20, HIPP25, HIR2, HIS4, HR1, HR2, HR3, HR4, HRB1, HS1, HSA32, HSP23.6-MITO, HVA22A, HVA22B, HVA22C, HVA22D, HVA22E,
HVA22F, HVA22G, HVA22H, HVA22J, HVA22K, HWI1, IBR1, ICR1, IDL1, IDL2, IDL3, IDL4, IDL5, ILR2, IQD10, IQD11, IQD12, IQD13, IQD14, iqd15, iqd17, IQD18, IQD19, iqd2, iqd21,
IQD22, IQD23, IQD24, IQD25, IQD26, IQD27, IQD28, IQD29, IQD3, IQD30, IQD31, iqd32, iqd33, Iqd4, IQD6, iqd9, IRX15, IRX15-L, IRX6, ISI1, J11, J8, JAL22, JAL23, JAL31,
JAL33, JAL34, JASON, JP630, KAB1, KIN1, KLCR2, KLCR3, KMS1, KMS2, KPL, KUOX1, LBD20, LBD31, LCR, LCR1, LCR10, LCR11, LCR12, LCR13, LCR14, LCR15, LCR16, LCR17, LCR18,
LCR19, LCR2, LCR20, LCR21, LCR22, LCR23, LCR24, LCR25, LCR26, LCR27, LCR28, LCR29, LCR3, LCR30, LCR31, LCR32, LCR33, LCR34, LCR35, LCR36, LCR37, LCR38, LCR39, LCR4, LCR40,
LCR41, LCR42, LCR43, LCR44, LCR45, LCR46, LCR47, LCR48, LCR49, LCR5, LCR50, LCR51, LCR52, LCR53, LCR54, LCR55, LCR56, LCR57, LCR58, LCR59, LCR6, LCR60, LCR61, LCR62, LCR63,
LCR64, LCR65, LCR66, LCR67, LCR68, LCR7, LCR72, LCR73, LCR75, LCR76, LCR8, LCR80, LCR81, LCR82, LCR83, LCR84, LCR85, LCR86, LCR9, LCV1, LCV2, LCV3, LEA, LEA14, LEA18,
LEA3, LEJ2, Lhca6, LINC3, LOH1, LPA1, LPA19, LPA2, LrgB, LSH1, LSH10, LSH2, LSH3, LSH4, LSH5, LSH6, LSH7, LSH8, LSH9, LST8-2, LSU3, LSU4, LTI30, LTI65, LTP,
LTP12, LTP2, LTP3, LTP4, LTP6, LURE1.5, LURP1, LWD2, M10, M17, MAD1, MAG1, MAKR2, MAKR5, MAKR6, MAPR2, MAPR3, MAPR4, MBP1, MDA1, MDP40, MEE13, MEE16, MEE20, MEE26,
MEE38, MEE4, MEE50, MEE53, MEE55, MEE56, MEE59, MEE60, MEE66, MEE69, MEE9, MEF14, MEI1, MET18, miPEP160b, miPEP164a, miPEP165a, miPEP319a, MIS12, MLO1, MLO10, MLO11, MLO13, MLO14, MLO15,
MLO2, MLO3, MLO4, MLO6, MLO7, MLO8, MLP-300B, MLP165, MLP168, MLP28, MLP31, MLP328, MLP329, MLP34, MLP43, MOP10, MPS1, MRB1, MRD1, MRH6, MRL7-L, MRU1, MSP2, MT-CYB, MUB1,
MUB2, MUB4, MUB5, MUB6, NAC077, NAKR2, NAKR3, NAR1, NARA5, ND1, NdhS, NdhT, NdhU, NDP1, NEF1, NFD4, NFD5, NFD6, NG1, NHL1, NHL12, NHL2, NHL22, NHL25, NKS1,
nMAT1, NOI, NOV, NOXY2, NPC1, NPQ6, NPQ7, NPU, NPY2, NPY3, NPY4, NPY5, NRP1, NSH4, NSH5, NTL, NTMC2T5.1, NTMC2T6.1, NUB1, NVL, OFP10, OFP11, OFP12, OFP14, OFP15,
OFP16, OFP17, OFP18, OFP6, OFP7, OFP9, OHP2, OLEO3, OLEO4, orf107b, ORG4, ORS1, P1R1, P1R3, p24beta2, p24delta5, P58IPK, PAA1, PAA2, PAB1, PAC1, PAD2, PAF1, PAF2, PAM68,
PAP85, PAR2, PAT2, PBC1, PBC2, PBD1, PBD2, PBF1, PCC1, PCN, PCR11, PCR2, PDE327, PDF1, PDF1.2b, PDF1.2c, PDF1.4, PDF1.5, PDF2.1, PDF2.5, PDLP1, PDLP2, PDLP3, PDLP4, PDLP6,
PDLP8, PDX1L4, pEARLI4, PELPK1, PELPK2, PEP7, petG, petL, PG1, PG2, PGL34, PHB1, PHB4, PHB5, PHB6, PHB7, PHI-1, PHOS32, PHOS34, Phox3, Phox4, PHS1, PIFI, PIRL1, PIRL2,
PIRL4, PIRL5, PIRL6, PIRL7, PIRL8, PIRL9, PLAT2, PLAT3, PLP9, PLPB, PMI1, PMI15, PMP, PMP22, PnsB1, PnsB4, PnsB5, POD1, PP2-A10, PPI2, PR-1-LIKE, PRA1.A1, PRA1.A2, PRA1.A3, PRA1.B1,
PRA1.B3, PRA1.B4, PRA1.B6, PRA1.C, PRA1.E, PRA1.F1, PRA1.F4, PRA1.G1, PRA1.G2, PRA1.H, PRB1, PRD3, PROPEP2, PROPEP3, PROPEP4, PROPEP5, PROPEP6, PRP1, PRP2, PRP3, PRP4, PRSL1, PS1, PSAE-2, PSAG,
PSAH-1, PSAH2, psaI, psaJ, PSAK, PSB27, PSB28, psbJ, psbK, psbL, psbM, psbN, PSBTN, PSBW, PSBX, psbZ, PSF1, PSF2, PSK1, PSK2, PSK3, PSK4, PSK5, PSK6, PSY1,
PTAC13, PTAC2, PUB39, PUM20, PUX2, RAB18, RAB28, RAD52-2, RAD9, RANGAP2, RBL, RCI2A, RCI2B, RD2, REF4, REM22, RER1B, REV7, RFR1, RGF8, RHS13, RIC10, RIC2, RIC6, RIC7,
RID3, RIP4, RIP5, RLP1, RLP11, RLP12, RLP13, RLP14, RLP15, RLP16, RLP21, RLP25, RLP28, RLP29, RLP36, RLP39, RLP4, RLP40, RLP44, RLP45, RLP47, RLP48, RLP5, RLP55, RLP56,
RLP57, RLP6, RLP9, RMF, ROT4, RPA, RPF1, RPF3, RPH1, RPN12b, RPN5B, RPP27, RPS15A, RPS4, RPT2, RR24, RRA1, RRA2, RRA3, RRG, RSH4, RTFL1, RTFL10, RTFL11, RTFL12,
RTFL13, RTFL14, RTFL15, RTFL16, RTFL17, RTFL19, RTFL2, RTFL20, RTFL21, RTFL22, RTFL3, RTFL4, RTFL5, RTFL6, RTFL7, RTFL8, RTFL9, RTL1, RTM2, RTNLB13, RUG1, RUG2, RUS1, RUS2, RUS3,
RUS4, RUS5, RUS6, SAB, SAC3B, SAC3C, SAG20, SAG21, SAH7, SAR1, SAT32, SAUR22, SAUR23, SAUR24, SAUR26, SAUR27, SAUR28, SAUR29, SAUR36, SAUR68, SAUR75, SAUR9, SC3, SCAMP2, SCAMP3,
SCAMP4, SCAMP5, SCI1, SCP2, SCRL1, SCRL10, SCRL11, SCRL12, SCRL13, SCRL14, SCRL15, SCRL16, SCRL17, SCRL18, SCRL19, SCRL2, SCRL20, SCRL21, SCRL22, SCRL23, SCRL24, SCRL25, SCRL26, SCRL27, SCRL3,
SCRL4, SCRL5, SCRL6, SCRL7, SCRL8, SCRL9, SD3, SDE5, SDF2, SDH5, SDH7, SDH8, SDR2, SDR3, SDR4, SDR5, SEC15A, SEC5B, SEC8, SEN1, SESA1, SESA2, SESA4, SESA5, SETH5,
SHV2, SIEL, SIS, SKIP4, SKIP6, SKP2B, SLOMO, SMAP2, smB, SMU2, SNOR105, SNOR108, SOB5, SOFL1, SOFL2, SON1, SP1L1, SP1L2, SP1L3, SP1L4, SP1L5, SPH1, SPH8, SPR1, SPX1,
SPX2, SPX3, SPX4, SRP2, SRP3, SSE1, SURF1, SVB, SWEETIE, SWI1, SWI3A, SYP81, SYTC, TAF15, TAS1B, TAS1C, TED7, TET10, TET11, TET12, TET13, TET14, TET15, TET16, TET17,
TET2, TET3, TET4, TET5, TET6, TET7, TET9, TEX1, TH8, THO1, THO7, TIC, Tic20-II, Tic20-IV, Tic20-V, Tic22-III, Tic22-IV, Tic32-IVa, Tic62, TIM50, TIM8, TIN1, TKL, TLP-3, TLP1,
TLP5, TMN1, TMN6, TMN7, TOC64-III, TOC75-I, TOC75-IV, TOM2B, TOM3, TOM5, TOM6, TOM7-2, TPR10, TPR12, TPR13, TPR14, TPR15, TPR16, TPR4, TPR6, TPR7, TPR9, TRFL2, TRFL4, TRFL5,
TRFL6, TRFL7, TRFL8, TRI, TRM10, TRM11, TRM12, TRM13, TRM14, TRM15, TRM17, TRM18, TRM19, TRM20, TRM21, TRM22, TRM23, TRM24, TRM25, TRM26, TRM27, TRM28, TRM3, TRM30, TRM31,
TRM33, TRM34, TRM4, TRM5, TRM6, TRM7, TRM8, TRM82, TRM9, TRN1, TRN2, TSF, TTL1, TTL2, TTL4, TTN10, TXND9, TXR1, U2B'', U3B, U3D, U49.1, ULT2, UMAMIT43-psi, UNE1,
UNE15, UP6, URS00004290B8_3702, URS00004DCBD3_3702, USPL1, VAD1, VAMP712, VAMP714, VAMP723, VAMP724, VAMP728, VEL2, VPS2.3, VPS22, VPS24.2, VPS26A, VPS26B, VPS35B, VPS35C, VPS60.2, WCRKC1, WCRKC2, WIH2, WPP3, XBAT34,
XCT, XERO1, XTH1, ycf1, ycf15-A, YCF37, YLMG1-1, YLMG1-2, YLMG2, YLS9, ZCF37, ZCW7, ZFWD1, ZW18, ZW9

Identifier: GO:0003674
Synonyms: molecular function
Child terms with annotated genes: cytoskeletal motor activity (82); catalytic activity (8841); signal sequence receptor activity (19); structural molecule activity (602); transporter activity (1367); binding (11928); electron transfer activity (155); antioxidant activity (151); cargo receptor activity (7); protein folding chaperone (101); translation regulator activity (12); nutrient reservoir activity (12); molecular transducer activity (245); molecular adaptor activity (372); toxin activity (4); molecular function regulator activity (806); molecular carrier activity (178); transcription regulator activity (1914); general transcription initiation factor activity (43); molecular sequestering activity (8); molecular template activity (2); fusogenic activity (59); ATP-dependent activity (783); RNA folding chaperone (11); protein-containing complex destabilizing activity (3); protein-containing complex stabilizing activity (1); molecular tag activity (37); translation factor activity (112)
